Compound: GSK0660
Species: Homo sapiens
Database: DSigDB
Evidence: ChEMBL activity

Targets (1):
- PPARD (peroxisome proliferator activated receptor delta)
